Organism: Canis lupus familiaris
Source: Gene Ontology annotations
Aspect: biological process
Evidence codes: IBA biological aspect of ancestor; IEA electronic annotation; ISS sequence or structural similarity

Genes annotated directly (2):
- AAAS (aladin WD repeat nucleoporin): involved in, IBA
- CCDC66 (coiled-coil domain containing 66): involved in, IEA; ISS

Genes annotated directly: involved in, IEA (18):
- CCDC61 (coiled-coil domain containing 61)
- CHEK2 (checkpoint kinase 2)
- KIF11 (kinesin family member 11)
- KIF20A (kinesin family member 20A)
- KIF20B (kinesin family member 20B)
- KIFC1 (kinesin family member C1)
- MAP9 (microtubule associated protein 9)
- MISP
- MZT1
- PIBF1 (progesterone immunomodulatory binding factor 1)
- PRICKLE1 (prickle planar cell polarity protein 1)
- RAB11A (RAB11A, member RAS oncogene family)
- SMC1A (structural maintenance of chromosomes 1A)
- SMC3 (structural maintenance of chromosomes 3)
- SPICE1 (spindle and centriole associated protein 1)
- STAG2 (STAG2 cohesin complex component)
- UHRF1 (ubiquitin like with PHD and ring finger domains 1)
- ZNF207 (zinc finger protein 207)

Genes annotated directly: involved in, IBA; IEA (10):
SEH1L, CLASP2, ABRAXAS1, ARHGEF10, CLASP1, KIF3B, WRAP73, TPX2, LOC100687713, ABRAXAS2

Further genes annotated to more specific terms (5):
KIF23, KIF4A, MAP10, PRC1, RACGAP1

GO term: mitotic spindle assembly
Mitotic bipolar spindle assembly begins with spindle microtubule nucleation from the separated spindle pole body, includes spindle elongation during prometaphase, and is complete when all kinetochores are stably attached the spindle, and the spindle assembly checkpoint is satisfied.
Identifier: GO:0090307
Synonyms: spindle assembly involved in mitosis
Parent terms: is a mitotic spindle organization; is a spindle assembly; part of mitotic sister chromatid segregation
Child terms with annotated genes: mitotic spindle midzone assembly (5)
